Relations of Homo sapiens HIGD1B in curated interaction databases, through Pathway Commons

HIGD1B interacts with MYZAP (IntAct/BioGRID/HPRD) [PMID 16169070]; POLR2M (IntAct/BioGRID/HPRD) [PMID 16169070].